Organism: Mus musculus
Source: miEAA, GO Annotations indirect mature

microRNAs (22):
- mmu-let-7a-5p
- mmu-let-7b-5p
- mmu-let-7c-5p
- mmu-let-7d-5p
- mmu-let-7e-5p
- mmu-let-7f-5p
- mmu-let-7g-5p
- mmu-let-7i-5p
- mmu-miR-139-5p
- mmu-miR-181a-5p
- mmu-miR-1961
- mmu-miR-26a-5p
- mmu-miR-301b-3p
- mmu-miR-3082-5p
- mmu-miR-3105-5p
- mmu-miR-340-5p
- mmu-miR-451a
- mmu-miR-5135
- mmu-miR-541-5p
- mmu-miR-665-3p
- mmu-miR-671-5p
- mmu-miR-98-5p

microRNA set: RNA export from nucleus (GO:0006405)
